# abdominal segment 1

Organism: Drosophila melanogaster
Source: FlyBase phenotype annotations (phenotypic class, or the anatomical structure affected)

Most anterior segment of the abdomen.

Genes whose perturbation gives this phenotype (21):
- kni (knirps): kni<2> PMID:3082519; kni<8> PMID:2904128; kni<11> PMID:3082519
- aor (abdominal one reduced): aor<1> PMID:2511071
- sxc (super sex combs): sxc<1>
- hth (homothorax): hth<Meis1-P2> PMID:16778079; hth<100-1> PMID:16778079
- Ubx (Ultrabithorax): Ubx<6.28> (ectopic) PMID:16267091; Ubx<C65>; Ubx<Cbx-Hm> PMID:3938360; 50 more
- abd-A (abdominal A): abd-A<hs.PS> PMID:7918101; abd-A<C1> PMID:16453832; abd-A<M1> PMID:1911392; 3 more
- ph-p (polyhomeotic proximal): ph-p<4> PMID:7958995; ph-p<2> PMID:7958995
- hry (hairy): hry<49> PMID:2612375
- slp1 (sloppy paired 1): slp1<Δ34B> PMID:7926775
- Abd-B (Abdominal B): Abd-B<M8> PMID:7918101
- Hsc70-4 (Heat shock protein 70 cognate 4): Hsc70-4<03550> (maternal effect) PMID:8978055
- Ras85D (Ras oncogene at 85D): Ras85D<05703> PMID:8978043; Ras85D<e2F> PMID:8978043
- slp2 (sloppy paired 2): slp2<Δ34B> PMID:7926775
- ftz (fushi tarazu): ftz<Ual3> PMID:7557378; ftz<13> PMID:9875855; ftz<Rpl> PMID:2276626; 1 more
- hb (hunchback): hb<12> PMID:11518507
- odd (odd skipped): odd<1>
- gcm (glial cells missing): gcm<ΔP1> PMID:11783993
- exd (extradenticle): exd<unspecified>
- ph-d (polyhomeotic distal): ph-d<4> PMID:7958995; ph-d<401> PMID:7958995; ph-d<2> PMID:7958995
- run (runt): run<VP16.1-506.hs> PMID:9003784; run<28> PMID:3082519; run<24> PMID:3082519; 1 more
- Antp (Antennapedia): Antp<hs.PHTA> PMID:7918101

Further genes annotated to more specific terms (84):
- smo (smoothened)
- vls (valois)
- kn (knot)
- htl (heartless)
- cnc (cap-n-collar)
- Scm (Sex comb on midleg)
- klar (klarsicht)
- rl (rolled)
- drk (downstream of receptor kinase)
- fs(2)mel2 (female sterile (2) maternal effect lethal 2)
- rho (rhomboid)
- nau (nautilus)
- Dr (Drop)
- bas (bang-sensitive)
- Kr (Kruppel)
- dsh (dishevelled)
- gsb (gooseberry)
- oc (ocelliless)
- put (punt)
- vas (vasa)
- bocks (bocksbeutel)
- psq (pipsqueak)
- lola (longitudinals lacking)
- pck (pickel)
- cype (cyclope)
- Pcl (Polycomblike)
- Amph (Amphiphysin)
- scw (screw)
- stau (staufen)
- trx (trithorax)
- Egfr (Epidermal growth factor receptor)
- para (paralytic)
- numb (numb)
- fs(2)mel4 (female sterile (2) maternal effect lethal 4)
- vah
- en (engrailed)
- lncRNA:iab4 (long non-coding RNA:iab4)
- spdo (sanpodo)
- pnt (pointed)
- sgg (shaggy)
- alb (alberich)
- aos (argos)
- nanos (nanos)
- por (porcupine)
- osk (oskar)
- wg (wingless)
- swa (swallow)
- pdm2 (POU domain protein 2)
- ftz-f1 (ftz transcription factor 1)
- ato (atonal)
- Raf (Raf oncogene)
- rib (ribbon)
- Asx (Additional sex combs)
- spi (spitz)
- upd3 (unpaired 3)
- btd (buttonhead)
- Acsl (Acyl-CoA synthetase long-chain)
- Pc (Polycomb)
- E(z) (Enhancer of zeste)
- bcd (bicoid)
- sub (subito)
- Sce (Sex combs extra)
- Prosbeta6 (Proteasome beta6 subunit)
- nkd (naked cuticle)
- tsh (teashirt)
- D (Dichaete)
- tkv (thickveins)
- vvl (ventral veins lacking)
- LanA (Laminin A)
- drl (derailed)
- esc (extra sexcombs)
- tud (tudor)
- Nrg (Neuroglian)
- Sos (Son of sevenless)
- egh (egghead)
- brk (brinker)
- hh (hedgehog)
- insc (inscuteable)
- Pten (Phosphatase and tensin homolog)
- nub (nubbin)
- pum (pumilio)
- ptc (patched)
- CtsL1 (Cathepsin L1)
- arm (armadillo)

Identifier: FBbt:00000022
Parent terms: is a anterior abdominal segment
Child terms with annotated genes: embryonic abdominal segment 1 (29); larval abdominal segment 1 (69); adult abdominal segment 1 (15); abdominal 1 dorsal adult muscle precursor cell (1); abdominal 1 lateral adult muscle precursor cell (2); abdominal 1 ventral adult muscle precursor cell (1)
